t-pa and pai-1 levels
Homo sapiens, Harmonizome dataset GAD Gene-Disease Associations

disease cluster belonging to disease group normalvariation (Genetic Association Database)

Set type: disease
Association: gene-disease associations curated from genetic association studies
Measurement: genetic association by data aggregation from genome-wide association and other genetic association studies

Genes (7):
AGT, AGTR1, PLAT, REN, SERPINE1, ETNK2, ACE
